Organism: Nakaseomyces glabratus CBS 138
Source: Gene Ontology annotations
Aspect: biological process
Evidence codes: IEA electronic annotation

Genes annotated directly: acts upstream of or within, IEA (10):
CAGL0C04301g, CAGL0F07689g, CAGL0G03355g, CAGL0H03069g, CAGL0I00594g, CAGL0L04928g, CAGL0L05852g, CAGL0L07062g, CAGL0M09691g, nup116

Further genes annotated to more specific terms (17):
- CAGL0A03117g
- CAGL0D03674g
- CAGL0F00319g
- CAGL0F01111g
- CAGL0G01144g
- CAGL0G03399g
- CAGL0H10494g
- CAGL0I01782g
- CAGL0I08063g
- CAGL0J06534g
- CAGL0J06776g
- CAGL0J07854g
- CAGL0J11440g
- CAGL0K03729g
- CAGL0L09130g
- CAGL0M09251g
- SUS1 (Sus1p)

GO term: nucleocytoplasmic transport
The directed movement of molecules between the nucleus and the cytoplasm.
Identifier: GO:0006913
Parent terms: is a nuclear transport
Child terms with annotated genes: nuclear export (14); import into nucleus (3)
